Organism: Homo sapiens
Source: Rat Genome Database disease ontology annotations
Evidence codes: IAGP association of genotype and phenotype

Genes annotated directly (1):
- TMEM138 (transmembrane protein 138): IAGP from ClinVar; IAGP from OMIM; IAGP from ClinVar PMID:16199547; 5 more

Disease: Joubert Syndrome 16
A Joubert syndrome characterized by molar tooth sign on brain imaging, oculomotor apraxia, variable coloboma, and rare kidney involvement that has material basis in homozygous mutation in the TMEM138 gene on chromosome 11q.
Identifier: DOID:0110985
Synonyms: JBTS16; TMEM138-RELATED CONDITION
Parent terms: is a Joubert syndrome
